Relations of Homo sapiens OR4B1 in curated interaction databases, through Pathway Commons

OR4B1 interacts with RNF123 (BioGRID) [PMID 29676528].